GO term: protein localization to nuclear inner membrane
Species: Caenorhabditis elegans
Database: Gene Ontology annotations
Description: A process in which a protein is transported to, or maintained in, a location within the nuclear inner membrane.
Identifier: GO:0036228
Parent terms: is a protein localization to membrane; is a protein localization to nuclear envelope
Aspect: biological process
Evidence codes: IBA biological aspect of ancestor

Genes annotated directly (2):
- npp-8 (Nucleoporin Nup133/Nup155-like C-terminal domain-containing protein;Nucleoporin Nup133/Nup155-like N-terminal domain-containing protein;Nucleoporin_N domain-containing protein): involved in, IBA
- npp-1 (Nucleoporin Nup54 alpha-helical domain-containing protein): involved in, IBA
